TG(20:0/22:6(4Z,7Z,10Z,13Z,16Z,19Z)/20:3(5Z,8Z,11Z))
Homo sapiens, Harmonizome dataset HMDB Metabolites of Enzymes

Link: http://www.hmdb.ca/metabolites/HMDB46213
Set type: metabolite
Association: protein-metabolite associations by manual literature curation
Measurement: association by literature curation

Genes (34):
LIPF, PNLIPRP2, P4HB, DGAT2, CPT2, PNLIP, LIPE, MOGAT1, PNLIPRP1, APOE, PLB1, APOC3, LPL, MGLL, SLC27A1, CETP, PNPLA3, CPT1A, LIPC, DGAT1, MOGAT3, APOB, MTTP, CEL, LIPG,
APOA1, MOGAT2, LIPA, CES1, PNPLA4, CD36, APOA5, CPT1B, APOA4
